Organism: Canis lupus familiaris
Source: Gene Ontology annotations
Aspect: biological process
Evidence codes: IEA electronic annotation; ISS sequence or structural similarity

Genes annotated directly (1):
- NME1 (non-metastatic cells 1, protein (NM23A) expressed in): involved in, ISS

Genes annotated directly: involved in, IEA (6):
A0A8I3P1T6, BCO1, BCO2, GGPS1, PHYH, PLPP6

Further genes annotated to more specific terms (63):
- A0A8I3N0C6
- A0A8I3P426
- ADH4 (alcohol dehydrogenase 4 (class II), pi polypeptide)
- AKR1B1 (aldo-keto reductase family 1 member B)
- ALDH1A1 (aldehyde dehydrogenase 1 family member A1)
- ALDH1A3 (aldehyde dehydrogenase 1 family member A3)
- ALDH8A1 (aldehyde dehydrogenase 8 family member A1)
- AWAT2 (acyl-CoA wax alcohol acyltransferase 2)
- CLPS (colipase)
- COQ2 (coenzyme Q2, polyprenyltransferase)
- CRPPA (CDP-L-ribitol pyrophosphorylase A)
- CYP1A1 (cytochrome P450 family 1 subfamily A member 1)
- CYP1A2 (cytochrome P450 family 1 subfamily A member 2)
- CYP26A1 (cytochrome P450 family 26 subfamily A member 1)
- CYP26B1 (cytochrome P450 family 26 subfamily B member 1)
- CYP26C1 (cytochrome P450, family 26, subfamily C, polypeptide 1)
- CYP2D6
- CYP2E1 (cytochrome P450 family 2 subfamily E member 1)
- DGAT1 (diacylglycerol O-acyltransferase 1)
- DGAT2 (diacylglycerol O-acyltransferase 2)
- DHDDS (dehydrodolichyl diphosphate synthase subunit)
- DHRS3 (dehydrogenase/reductase 3)
- DHRS4 (dehydrogenase/reductase 4)
- DHRS9 (dehydrogenase/reductase 9)
- DPM1 (dolichyl-phosphate mannosyltransferase subunit 1, catalytic)
- DPM2 (dolichyl-phosphate mannosyltransferase subunit 2, regulatory)
- FDFT1 (farnesyl-diphosphate farnesyltransferase 1)
- FDPS (farnesyl diphosphate synthase)
- HMGCR (3-hydroxy-3-methylglutaryl-CoA reductase)
- HMGCS1 (3-hydroxy-3-methylglutaryl-CoA synthase 1)
- HMGCS2 (3-hydroxy-3-methylglutaryl-CoA synthase 2)
- HSD17B6 (hydroxysteroid 17-beta dehydrogenase 6)
- IDI1 (isopentenyl-diphosphate delta isomerase 1)
- LIPE (lipase E, hormone sensitive type)
- LOC100856515 (alcohol dehydrogenase 1-like)
- LOC100856533 (alcohol dehydrogenase E chain)
- LRAT (lecithin retinol acyltransferase)
- LSS (lanosterol synthase)
- MVD (mevalonate diphosphate decarboxylase)
- MVK (mevalonate kinase)
- PDSS1 (decaprenyl diphosphate synthase subunit 1)
- PDSS2 (decaprenyl diphosphate synthase subunit 2)
- PECR (peroxisomal trans-2-enoyl-CoA reductase)
- PLB1 (phospholipase B1)
- PMVK (phosphomevalonate kinase)
- PNPLA2 (patatin like phospholipase domain containing 2)
- PNPLA4 (patatin like phospholipase domain containing 4)
- RARRES2 (retinoic acid receptor responder 2)
- RBP1 (retinol binding protein 1)
- RDH10 (retinol dehydrogenase 10)
- RDH11 (retinol dehydrogenase 11)
- RDH12 (retinol dehydrogenase 12)
- RDH13 (retinol dehydrogenase 13)
- RDH14 (retinol dehydrogenase 14)
- RDH5 (retinol dehydrogenase 5)
- RDH8 (retinol dehydrogenase 8)
- RETSAT (retinol saturase)
- RGR (retinal G protein coupled receptor)
- RPE65 (retinoid isomerohydrolase RPE65)
- SDR16C5 (short chain dehydrogenase/reductase family 16C member 5)
- SDR9C7 (short chain dehydrogenase/reductase family 9C member 7)
- SRD5A3 (steroid 5 alpha-reductase 3)
- TTR (transthyretin)

GO term: isoprenoid metabolic process
The chemical reactions and pathways involving isoprenoid compounds, isoprene (2-methylbuta-1,3-diene) or compounds containing or derived from linked isoprene (3-methyl-2-butenylene) residues.
Identifier: GO:0006720
Synonyms: isoprenoid metabolism
Parent terms: is a lipid metabolic process
Child terms with annotated genes: terpenoid metabolic process (58); isoprenoid biosynthetic process (24); isoprenoid catabolic process (7); polyprenol metabolic process (2); terpene metabolic process (2)
